Organism: Rattus norvegicus
Source: Alliance of Genome Resources disease annotations
Evidence codes: IEA electronic annotation

Associated genes (1):
- Arx (aristaless related homeobox): implicated via orthology, IEA based on ARX (Hsa)

Disease: non-syndromic X-linked intellectual disability ARX-related
A non-syndromic X-linked intellectual disability characterized by moderate to profound intellectual disability with variable additional features that has material basis in hemizygous mutation in ARX on chromosome Xp21.3.
Identifier: DOID:0112021
Synonyms: ARX-related intellectual disability; INTELLECTUAL DISABILITY, X-LINKED, WITH OR WITHOUT SEIZURES, ARX-RELATED; MRX29; MRX32; MRX33; MRX38
Parent terms: is a non-syndromic X-linked intellectual disability; is a X-linked recessive disease
